CIB2 (Homo sapiens): relations recorded in curated interaction databases

CIB2 interacts with AAAS (BioGRID) [PMID 33961781]; ABCF3 (BioGRID) [PMID 33961781]; ACVR2A (BioGRID) [PMID 33961781]; ADCY3 (BioGRID) [PMID 33961781]; ANAPC5 (BioGRID) [PMID 33961781]; APAF1 (BioGRID) [PMID 33961781]; ARAP3 (BioGRID) [PMID 33961781]; ASCC3 (BioGRID) [PMID 33961781]; ATP13A2 (BioGRID) [PMID 33961781]; AXL (BioGRID) [PMID 33961781]; B3GNT2 (BioGRID) [PMID 33961781]; BANP (BioGRID) [PMID 33961781]; BLTP2 (BioGRID) [PMID 33961781]; BMPR1A (BioGRID) [PMID 33961781]; CHTF18 (BioGRID) [PMID 33961781]; CLCN3 (BioGRID) [PMID 33961781]; COASY (BioGRID) [PMID 33961781]; CTC1 (BioGRID) [PMID 33961781]; DDX39A (BioGRID) [PMID 32393512]; DOCK7 (BioGRID) [PMID 33961781]; EIF2AK4 (BioGRID) [PMID 33961781]; EMC2 (IntAct/BioGRID) [PMID 22119785]; EPHA4 (BioGRID) [PMID 33961781]; ETV3 (BioGRID) [PMID 33961781]; FBXO7 (BioGRID) [PMID 33961781].
CIB2 interacts with FRMD5 (BioGRID) [PMID 33961781]; GAK (BioGRID) [PMID 33961781]; GPAT2 (BioGRID) [PMID 33961781]; GTF3C3 (BioGRID) [PMID 33961781]; GTF3C5 (BioGRID) [PMID 33961781]; HAUS5 (BioGRID) [PMID 33961781]; HAUS6 (BioGRID) [PMID 33961781]; HPS3 (BioGRID) [PMID 33961781]; IFT122 (BioGRID) [PMID 33961781]; IFT140 (BioGRID) [PMID 33961781]; MED16 (BioGRID) [PMID 33961781]; MYOD1 (HPRD) [PMID 10764802]; NCAPD2 (BioGRID) [PMID 33961781]; NCDN (BioGRID) [PMID 33961781]; NLRP2 (BioGRID) [PMID 33961781]; NPRL3 (BioGRID) [PMID 33961781]; PARD3B (BioGRID) [PMID 33961781]; PDZD8 (BioGRID) [PMID 33961781]; PEX1 (BioGRID) [PMID 33961781]; PLD2 (BioGRID) [PMID 33961781]; POLD1 (BioGRID) [PMID 33961781]; POLE (BioGRID) [PMID 33961781]; PPIP5K1 (BioGRID) [PMID 33961781]; QRICH1 (BioGRID) [PMID 33961781]; RAD17 (BioGRID) [PMID 33961781].
CIB2 interacts with RAD21 (BioGRID) [PMID 33961781]; RGL3 (BioGRID) [PMID 33961781]; RGPD4 (BioGRID) [PMID 33961781]; RICTOR (BioGRID) [PMID 33961781]; RLIM (BioGRID) [PMID 33961781]; RNF19B (BioGRID) [PMID 33961781]; RTEL1 (BioGRID) [PMID 33961781]; SBF1 (BioGRID) [PMID 33961781]; SETX (BioGRID) [PMID 33961781]; SHKBP1 (BioGRID) [PMID 33961781]; SLC27A3 (BioGRID) [PMID 33961781]; SLC27A6 (BioGRID) [PMID 33961781]; TANGO6 (BioGRID) [PMID 33961781]; TASOR (BioGRID) [PMID 33961781]; TBC1D2B (BioGRID) [PMID 33961781]; TBL3 (BioGRID) [PMID 33961781]; TCF7L2 (BioGRID) [PMID 33961781]; TEDC1 (BioGRID) [PMID 33961781]; TEP1 (BioGRID) [PMID 33961781]; TMC1 (BioGRID) [PMID 33961781]; TRIM32 (BioGRID) [PMID 33961781]; TSEN2 (BioGRID) [PMID 33961781]; TSPAN1 (HPRD) [PMID 15469726]; TTF2 (BioGRID) [PMID 33961781]; TYW1 (BioGRID) [PMID 33961781].
CIB2 interacts with VPS13B (BioGRID) [PMID 33961781]; VRK2 (BioGRID) [PMID 33961781]; WDR74 (BioGRID) [PMID 33961781]; ZNFX1 (BioGRID) [PMID 33961781]; ZNHIT6 (BioGRID) [PMID 33961781].